Organism: Homo sapiens
Source: DisGeNET, all sources
Class: Neoplastic Process

Score 0.3 or more (12):
ETV6, JAK2, CALR, CBL, MPL, CSF1R, IDH1, IDH2, ABCB1, HSPA5, SH2B3, PON1

Score 0.1 to 0.3 (44):
- TET2 (tet methylcytosine dioxygenase 2)
- KIT (KIT proto-oncogene, receptor tyrosine kinase)
- MLH1 (mutL homolog 1)
- MSH2 (mutS homolog 2)
- MSH6 (mutS homolog 6)
- ABL1 (ABL proto-oncogene 1, non-receptor tyrosine kinase)
- ARR3 (arrestin 3)
- BCL2 (BCL2 apoptosis regulator)
- BCR (BCR activator of RhoGEF and GTPase)
- BTK (Bruton tyrosine kinase)
- CASR (calcium sensing receptor)
- RUNX1 (RUNX family transcription factor 1)
- CD19 (CD19 molecule)
- MS4A1 (membrane spanning 4-domains A1)
- CD38 (CD38 molecule)
- CDKN2A (cyclin dependent kinase inhibitor 2A)
- CDKN2B (cyclin dependent kinase inhibitor 2B)
- CSF3 (colony stimulating factor 3)
- CXADR (CXADR cell adhesion molecule)
- DNMT3A (DNA methyltransferase 3 alpha)
- MECOM (MDS1 and EVI1 complex locus)
- EZH2 (enhancer of zeste 2 polycomb repressive complex 2 subunit)
- FLT3 (fms related receptor tyrosine kinase 3)
- MCL1 (MCL1 apoptosis regulator, BCL2 family member)
- KMT2A (lysine methyltransferase 2A)
- MYC (MYC proto-oncogene, bHLH transcription factor)
- NPM1 (nucleophosmin 1)
- NUP98 (nucleoporin 98 and 96 precursor)
- PIK3CA (phosphatidylinositol-4,5-bisphosphate 3-kinase catalytic subunit alpha)
- PIK3CB (phosphatidylinositol-4,5-bisphosphate 3-kinase catalytic subunit beta)
- PIK3CD (phosphatidylinositol-4,5-bisphosphate 3-kinase catalytic subunit delta)
- PIK3CG (phosphatidylinositol-4,5-bisphosphate 3-kinase catalytic subunit gamma)
- PRKAR1A (protein kinase cAMP-dependent type I regulatory subunit alpha)
- PTPN11 (protein tyrosine phosphatase non-receptor type 11)
- SPG7 (SPG7 matrix AAA peptidase subunit, paraplegin)
- STAT5A (signal transducer and activator of transcription 5A)
- TP53 (tumor protein p53)
- CXCR4 (C-X-C motif chemokine receptor 4)
- NR1I3 (nuclear receptor subfamily 1 group I member 3)
- TRIM13 (tripartite motif containing 13)
- TBC1D9 (TBC1 domain family member 9)
- CD274 (CD274 molecule)
- KRT20 (keratin 20)
- CXADRP1 (CXADR pseudogene 1)

Score below 0.1, mostly text-mined (771):
CD44, CD47, CCR7, CTLA4, STAT5B, TRBV20OR9-2, IL2, STAT3, TNF, VEGFA, DNER, MIR155, TNFRSF8, CDKN1B, FGFR1, IL3RA, PIM1, ASXL1, ATM, BMI1, CD22, IL6, IRF4, MTHFR, PDCD1,
TP73, XPO1, ARHGAP24, AKT1, CD34, EIF4E, FLI1, GEM, HLA-A, IL1B, IL3, JAK3, KIR3DL1, MYD88, NCAM1, NRAS, SCT, SOAT1, WT1, TNFSF13, ABCG2, HDAC9, PRAME, SETBP1, COMMD3-BMI1,
H3P10, ALPI, ALPP, CCND1, BRAF, CDK9, CREBBP, CSF3R, MTOR, GATA2, NR3C1, HFE, HLA-G, AGFG2, IAPP, IL2RA, MDM2, MMP2, NME1, ROR1, PCM1, PDGFRA, PTGS2, SYK, TNFSF13B,
SIRT1, SF3B1, BRD4, MAGT1, RGPD2, ABO, ALK, FAS, CEBPA, CRP, CTNNB1, DCC, DPP4, EGFR, ETS1, FOXO3, G6PD, HLA-C, HLA-DRB1, ISG20, KIR2DS1, KRT19, LCN2, MRC1, MTTP,
MUC1, PDGFRB, PTPA, THBD, XRCC1, TCL1A, BCL10, CLOCK, ANP32B, BCL11B, PDIK1L, NCR3LG1, ASPG, LINC01194, ANPEP, B2M, BCL2A1, BCL3, BRCA1, CALM1, CALM2, CALM3, CAV1, RUNX1T1, CD40,
CD74, CDK2, CDK4, CDKN1A, CDKN3, CD52, CEACAM5, CHEK1, CCR4, CSF2, DGUOK, NQO1, DNMT1, EPHA3, ERBB2, ERG, F3, PTK2B, FECH, FLII, GATA1, GSTM1, HCK, HLA-DPB1, HMOX1,
HSP90AA1, IFNB1, IGH, IL1A, IL7R, IL15, IL17A, IL18, JAK1, KIR3DL2, KRAS, LAG3, LEPR, LMNA, LRP1, MDM4, ABCC1, MTX1, NFKB1, NOTCH1, PNP, NTRK1, PAFAH1B1, PAX5, PLK1,
PMAIP1, PTEN, PTPRC, RB1, OPN1LW, BRD2, S100A4, SAI1, SDC1, CXCL12, SEMG1, SRSF2, SLAMF1, SMARCB1, TERT, TGFB1, TK1, TLE1, TLR1, TLR4, TPMT, NR4A3, NUP214, MLLT10, KMT2D,
PICALM, TNFSF10, TNFRSF10A, CD83, KLF4, TCL1B, SETD1A, KMT2B, HDAC4, SNAP91, HDAC6, IKZF1, CIB1, EBP, HPSE, ADAMTS13, KLRK1, LEF1, SIRT6, GDE1, RTEL1, TLR9, FBLIM1, BCOR, DDX43,
PAG1, PCBP4, GOPC, KMT2C, IL21, MARCKSL1, WLS, ASRGL1, CD276, FIP1L1, PHF6, RBM45, NEAT1, MIR18A, MIR19A, MIR22, MIR34A, KLRC4-KLRK1, LOC110806263, ABAT, ADORA2A, AHR, ALB, ANG, APAF1,
APC, XIAP, BIRC5, FASLG, BMAL1, ATP12A, ATP4A, ATR, ATRX, AXL, OPN1SW, BGLAP, BGN, BID, BLK, BRCA2, ZFP36L2, CASP1, CASP10, CBFB, CCND2, CD28, CDC20, CDH1, CDK5,
CDK6, CDK8, CDKN2C, CDX2, CEL, CFL1, CEACAM3, CEACAM7, FOXN3, CHGB, CHI3L1, CHKA, CCR5, PLK3, CNN1, COX8A, CPOX, CSNK1A1, CSNK2A1, CTRL, CTSG, CYLD, CYP2B6, CYP2C19, CYP2J2,
CYP4B1, DCK, ACE, DHODH, DLX2, SARDH, ATN1, E2F4, PHC1, EGR1, ELF3, EP300, EPHA1, EPHB4, EPO, EPS8, EREG, ESR2, EZH1, F8, FCGR3A, FCGR3B, FGF2, FGF7, FGFR3,
FGFR4, FHIT, FLT1, FLT3LG, FMR1, FN1, FOLR2, FUT1, GATA3, GFER, GH1, GCLC, GLS, GNB2, GPI, GSTP1, GSTT1, GTF2I, GZMB, HDAC1, HDAC2, HGF, HIF1A, HLA-B, MNX1,
HLA-DRB3, HMGB1, NR4A1, HNRNPK, TLX1, HOXB4, AGFG1, HSPA4, HTC2, IARS1, ICAM1, IRF8, ID4, IFI27, IFNA1, IFNA13, IFNG, IGF1R, IL7, CXCL8, IL9R, IL10, ILK, CXCL10, INPP5D,
IRAK1, IRF1, ITPA, KDR, KIR2DS4, KLRC1, KNG1, KIF11, STMN1, LEP, LGALS3, LGALS3BP, LIMK1, LPL, LPP, CD180, MAD2L1, SMAD2, MAGEA1, MAZ, MBL2, MCC, MEF2D, MEFV, MEIS1,
SCGB2A2, CD99, FOXO4, MMP9, CD200, MSH3, MT1E, MYCN, NEUROD1, NFKBIA, NGF, NME2, ROR2, NUP88, P2RX5, PEBP1, PAEP, SERPINE1, PRKN, PAX2, PAX4, PBX1, SERPINA5, PCYT1A, PECAM1,
PGF, PHB1, PIP4K2A, PMS2, PODXL, PPARG, PPP1R3A, PRELP, PRKAA1, PRKAA2, PRKAB1, PRKCA, MAP2K1, MAP2K7, EIF2AK2, PROX1, PSG2, PSMA7, PSMB6, PSMB8, PSMB9, PSMD9, PTH, PTHLH, PTK7,
PTPN4, PTPN6, PVR, PVT1, RAP1A, RARA, PLAAT4, RBL1, REN, RET, RFC1, ROCK1, RPE65, RPS19, RPS28, SCN10A, SRL, CCL3, SELP, SET, SETMAR, SIPA1, SKP2, SLC5A5, SLC9A1,
SMARCA2, SMARCA4, SMPD1, SNAI1, SOX10, SPI1, SPN, SPP1, SRC, SRP72, SRY, ST2, STK4, TAC1, TAGLN, TAL1, TAP1, TAP2, TAFAZZIN, TRB, TGFBR1, TLR2, TLR3, TSPAN7, TOP1,
TOP2A, TPM3, TPM4, TTR, TYMS, U2AF1, UBE2I, UCHL1, UGCG, UGT2B17, UQCRFS1, UVRAG, VIP, VIS1, VWF, WEE1, WNT5A, XBP1, YY1, YWHAE, ZKSCAN1, ZMYM2, USP7, HRX, MAFK,
SHOC2, CDR3, NRIP1, USP9X, NR0B2, RECK, GPR65, PPM1D, CNTNAP1, MKNK1, TP63, SOCS1, MBTPS1, RIPK1, TNFSF9, TNFRSF11A, TNFRSF10B, CES2, NRP1, SOCS2, PROM1, ALKBH1, DLEU2, NR1I2, PER2,
CCNA1, LIMD1, PRC1, ASH2L, MYOM2, IL32, MSC, MFHAS1, PDLIM7, TRIP13, LONP1, KL, ADIPOQ, COG1, GGPS1, ATG5, ADAMTS2, EEF1E1, CARTPT, NCOR1, DCAF1, P2RY14, FGF19, KIF20A, PDZK1IP1,
ZNF197, MSLN, STUB1, DLEU1, TFG, TUBB4B, DLC1, YAP1, PRMT5, KAT5, ZNRD2, SLU7, GNLY, POSTN, KHDRBS3, DCTN6, PLK4, NES, PLK2, ZMYND11, ZNF268, MALT1, MLLT11, CKAP4, IL24,
PIM2, UBE2C, ESM1, PSIP1, NRM, CD300A, PHB2, ANKRD26, NT5C2, KDM1A, SETD1B, ARHGAP26, MLC1, NBEAL2, ANKRD28, ACSL6, SIRT3, RIGI, SSBP2, OSBP2, BCL2L13, BAMBI, PART1, SAMHD1, IBTK,
L3MBTL1, LDLRAP1, TES, PTPN22, FBXO5, DKK3, IL37, SIGLEC8, HPGDS, RABGEF1, EML4, DLL1, IGKV3-20, TRIB2, UHRF1, LINC00312, SPANXA1, STOML2, IL21R, IL22, TRAT1, TBX22, TMED7, WAC, ATRAID,
DDX41, IL23A, TRIM33, ACSL5, WWOX, SPA17, IL17D, FXYD5, TERF2IP, PLEKHA5, RHOF, UGT1A4, PGPEP1, CASZ1, NSD3, LAMTOR1, QRSL1, HEMGN, SOX6, HDAC8, PBK, MYDGF, DIABLO, SPHK2, TCIM,
SMARCAD1, LXN, PCDH10, MRTFA, CIP2A, HAMP, NLRC4, PRDM16, ROBO3, RBM15, DEPTOR, ZMAT4, LIN28A, TXNDC15, PIP4K2C, PDCD1LG2, FCRL5, CHST9, SOX7, BCL2L12, RPAIN, RHOXF2, DPY30, CCDC54, HAVCR2,
MCU, IL33, MIR155HG, TPPP2, MSI2, SPACA3, OSCP1, NMS, SLCO6A1, PACRG, SIRPA, IL23R, SGO1, IL27, CERS6, PCSK9, GCSAM, COPD, H19, HMSD, BLACE, TICAM2, GSTK1, MALAT1, LIN28B,
MIRLET7B, MIR10A, MIR125A, MIR126, MIR128-2, MIR143, MIR145, MIR17, MIR181A2, MIR19B1, MIR20A, MIR204, MIR21, MIR210, MIR221, MIR223, MIR23A, MIR29A, MIR299, MIR34C, MIR92A1, MIR17HG, PIM3, MIR331, MIR339,
CLLU1, MIR193B, SFTPA1, NME1-NME2, MIR582, SPANXB1, SPANXA2, RNA28SN5, MIR216B, MIR708, TMED7-TICAM2, MICA, P2RX5-TAX1BP3, H3P12, LINC01152, CERNA3, RN7SL263P, RNA28SN4, RNA28S5, LINC02605, H3P23

Disease: Hematologic Neoplasms
UMLS: C0376545
